Global developmental delay (part 4 of 7)
Homo sapiens, Human Phenotype Ontology gene annotations

A delay in the achievement of motor or mental milestones in the domains of development of a child, including motor skills, speech and language, cognitive skills, and social and emotional skills. This term should only be used to describe children younger than five years of age.

Identifier: HP:0001263
Synonyms: Delayed cognitive development; Delayed development; Delayed developmental milestones; Delayed intellectual development; Delayed milestones; Delayed psychomotor development
Parent terms: is a Neurodevelopmental delay
Child terms with annotated genes: Mild global developmental delay (113); Moderate global developmental delay (42); Severe global developmental delay (271); Profound global developmental delay (83)

Genes with this phenotype in their diseases, continued:
- KRT5: Autosomal dominant generalized epidermolysis bullosa simplex, severe form (ORPHA:79396, occasional); epidermolysis bullosa simplex 2d, generalized, intermediate or severe, autosomal recessive (OMIM:619599, 1/1)
- KY: myofibrillar myopathy 7 (OMIM:617114, 1/2)
- KYNU (kynureninase): Hydroxykynureninuria (ORPHA:79155, frequent)
- L1CAM: X-linked complicated corpus callosum dysgenesis (OMIM:304100, 2/2)
- LAGE3: Galloway-Mowat syndrome (ORPHA:2065, very frequent); Galloway-Mowat syndrome 2, X-linked (OMIM:301006, 3/3)
- LAMA1 (laminin subunit alpha 1): Ataxia-intellectual disability-oculomotor apraxia-cerebellar cysts syndrome (ORPHA:370022, frequent)
- LAMB1: cobblestone lissencephaly without muscular or ocular involvement (OMIM:615191)
- LAMB2: Synaptic congenital myasthenic syndrome (ORPHA:98915, frequent); Pierson syndrome (OMIM:609049, 4/19); Pierson syndrome (ORPHA:2670, frequent)
- LAMC3: occipital pachygyria and polymicrogyria (OMIM:614115, 1/3)
- LAMP2 (lysosome associated membrane protein 2): Danon disease (OMIM:300257)
- LARGE1: Congenital muscular dystrophy with intellectual disability (ORPHA:370968, frequent); muscular dystrophy-dystroglycanopathy type B6 (OMIM:608840, 1/1); muscular dystrophy-dystroglycanopathy (congenital with brain and eye anomalies), type A1 (OMIM:236670, 1/1); 2 more
- LARP7: microcephalic primordial dwarfism, Alazami type (OMIM:615071)
- LARS1: infantile liver failure syndrome 1 (OMIM:615438)
- LAS1L: Wilson-Turner syndrome (OMIM:309585); Wilson-Turner syndrome (ORPHA:3459, very frequent)
- LBR: Pelger-Huet anomaly (OMIM:169400)
- LCA5: Leber congenital amaurosis (ORPHA:65, occasional)
- LEMD3: 12q14 microdeletion syndrome (ORPHA:94063, very frequent)
- LETM1 (leucine zipper and EF-hand containing transmembrane protein 1): Wolf-Hirschhorn syndrome (OMIM:194190, very frequent); Wolf-Hirschhorn syndrome (ORPHA:280, very frequent); neurodegeneration, childhood-onset, with multisystem involvement due to mitochondrial dysfunction (OMIM:620089, 17/18)
- LGI1: Early infantile developmental and epileptic encephalopathy (ORPHA:1934, very frequent)
- LGI3: intellectual developmental disorder with muscle tone abnormalities and distal skeletal defects (OMIM:620007, 16/16)
- LHX1: 17q12 microdeletion syndrome (ORPHA:261265, occasional)
- LHX4: Pituitary stalk interruption syndrome (ORPHA:95496, occasional)
- LIAS: lipoic acid synthetase deficiency (OMIM:614462, 1/1)
- LIG4: LIG4 syndrome (ORPHA:99812, very frequent); DNA ligase IV deficiency (OMIM:606593, 1/1)
- LINGO1: intellectual developmental disorder, autosomal recessive 64 (OMIM:618103, 5/5)
- LINS1: intellectual developmental disorder, autosomal recessive 27 (OMIM:614340, 2/2)
- LIPA: Wolman disease (ORPHA:75233, very frequent)
- LIPT1: lipoyl transferase 1 deficiency (OMIM:616299)
- LIPT2: encephalopathy, neonatal severe, with lactic acidosis and brain abnormalities (OMIM:617668, 3/3)
- LMAN2L: intellectual developmental disorder, autosomal dominant 69 (OMIM:617863); intellectual developmental disorder, autosomal recessive 52 (OMIM:616887)
- LMBRD1: methylmalonic aciduria and homocystinuria type cblF (OMIM:277380, 5/12)
- LMBRD2: developmental delay with variable neurologic and brain abnormalities (OMIM:619694, 10/10)
- LMNA (lamin A/C): Congenital muscular dystrophy due to LMNA mutation (ORPHA:157973, frequent)
- LMNB1: microcephaly 26, primary, autosomal dominant (OMIM:619179, 13/13)
- LMNB2: microcephaly 27, primary, autosomal dominant (OMIM:619180, 6/6); progressive myoclonic epilepsy type 9 (OMIM:616540, 1/2)
- LNPK: neurodevelopmental disorder with epilepsy and hypoplasia of the corpus callosum (OMIM:618090, 3/3)
- LONP1: CODAS syndrome (ORPHA:1458, very frequent); CODAS syndrome (OMIM:600373, 5/8)
- LRAT: Leber congenital amaurosis (ORPHA:65, occasional)
- LRP2: Donnai-Barrow syndrome (ORPHA:2143, very frequent); Donnai-Barrow syndrome (OMIM:222448, 15/17)
- LRP5: Osteoporosis-pseudoglioma syndrome (ORPHA:2788, occasional)
- LRPPRC (leucine rich pentatricopeptide repeat containing): congenital lactic acidosis, Saguenay-Lac-Saint-Jean type (OMIM:220111, 10/10); Congenital lactic acidosis, Saguenay-Lac-Saint-Jean type (ORPHA:70472, very frequent)
- LRRC32: cleft palate, proliferative retinopathy, and developmental delay (OMIM:619074, 3/3)
- LRRC7: autosomal dominant intellectual developmental disorder 77 (OMIM:621415, 8/8)
- LRRK1: osteosclerotic metaphyseal dysplasia (OMIM:615198, 1/1)
- LSM11 (LSM11, U7 small nuclear RNA associated): Aicardi-Goutières syndrome (ORPHA:51, very frequent)
- LSM7: leukodystrophy and cerebellar atrophy (OMIM:621191, 2/2)
- LTBP4: Duchenne muscular dystrophy (ORPHA:98896, very frequent)
- LTC4S (leukotriene C4 synthase): Leukotriene C4 Synthase Deficiency (OMIM:614037)
- LUZP1: 1p36 deletion syndrome (ORPHA:1606, very frequent)
- LYRM7: mitochondrial complex III deficiency nuclear type 8 (OMIM:615838, 7/7)
- LZTFL1: Bardet-Biedl syndrome 17 (OMIM:615994, 2/2)
- LZTR1: Noonan syndrome 10 (OMIM:616564, 2/13); Noonan syndrome 2 (OMIM:605275, 9/15)
- MAB21L1: cerebellar, ocular, craniofacial, and genital syndrome (OMIM:618479, 1/1)
- MACF1: lissencephaly 9 with complex brainstem malformation (OMIM:618325, 9/9)
- MAD1L1: mosaic variegated aneuploidy syndrome 7 with inflammation and tumor predisposition (OMIM:620189, 1/1)
- MAD2L2: Fanconi anemia (ORPHA:84, frequent)
- MAF: Aymé-Gripp syndrome (ORPHA:1272, very frequent)
- MAFB: Duane retraction syndrome (ORPHA:233, occasional)
- MAG: hereditary spastic paraplegia 75 (OMIM:616680, 3/3); Autosomal recessive spastic paraplegia type 75 (ORPHA:459056, very frequent)
- MAGEL2: Prader-Willi syndrome (OMIM:176270, very frequent); Prader-Willi syndrome due to paternal deletion of 15q11q13 type 2 (ORPHA:177904, occasional); Prader-Willi syndrome due to paternal deletion of 15q11q13 type 1 (ORPHA:177901, frequent); 3 more
- MAGT1: congenital disorder of glycosylation Icc (OMIM:301031, 2/2)
- MAL: leukodystrophy, hypomyelinating, 28 (OMIM:620978, 2/2)
- MAN1B1: Rafiq syndrome (OMIM:614202, 24/24); MAN1B1-CDG (ORPHA:397941, very frequent)
- MAN2B1: alpha-mannosidosis (OMIM:248500)
- MAN2B2: Congenital disorder of glycosylation, type 1EE (OMIM:621140, 2/3)
- MANF: diabetes, deafness, developmental delay, and short stature syndrome (OMIM:620651, 2/2)
- MAP1B: periventricular nodular heterotopia 9 (OMIM:618918, 1/1)
- MAP2K1: cardiofaciocutaneous syndrome 3 (OMIM:615279); Cardiofaciocutaneous syndrome (ORPHA:1340, very frequent)
- MAP2K2: cardiofaciocutaneous syndrome 4 (OMIM:615280, 3/4); Cardiofaciocutaneous syndrome (ORPHA:1340, very frequent)
- MAPK1: Distal 22q11.2 microdeletion syndrome (ORPHA:261330, very frequent); Noonan syndrome 13 (OMIM:619087, 7/7)
- MAPRE2: Multiple benign circumferential skin creases on limbs (ORPHA:2505, occasional)
- MARK2: autosomal dominant intellectual developmental disorder 76 (OMIM:621285, 29/30)
- MARS1: trichothiodystrophy 9, nonphotosensitive (OMIM:619692, 1/1); Autosomal recessive spastic paraplegia type 70 (ORPHA:401835, frequent); spastic paraplegia 70, autosomal recessive (OMIM:620323, 2/2)
- MARS2: combined oxidative phosphorylation defect type 25 (OMIM:616430, 2/2)
- MAST1: mega-corpus-callosum syndrome with cerebellar hypoplasia and cortical malformations (OMIM:618273)
- MAX: polydactyly-macrocephaly syndrome (OMIM:620712, 1/2)
- MBD5: intellectual developmental disorder, autosomal dominant 1 (OMIM:156200, 1/2)
- MBOAT7: intellectual developmental disorder, autosomal recessive 57 (OMIM:617188, 16/16)
- MBTPS1: cataract, alopecia, oral mucosal disorder, and psoriasis-like syndrome (OMIM:621252, 1/2)
- MBTPS2: IFAP syndrome 1, with or without BRESHECK syndrome (OMIM:308205, 1/13); BRESEK syndrome (ORPHA:85284, very frequent)
- MCCC1: 3-methylcrotonyl-CoA carboxylase 1 deficiency (OMIM:210200, 1/2)
- MCCC2: 3-methylcrotonyl-CoA carboxylase 2 deficiency (OMIM:210210, 20/20)
- MCM7: Autosomal recessive primary microcephaly (ORPHA:2512, very frequent)
- MCOLN1: mucolipidosis type IV (OMIM:252650)
- MCPH1: Autosomal recessive primary microcephaly (ORPHA:2512, very frequent)
- MCTP2: Distal deletion 15q syndrome (ORPHA:1596, frequent)
- MDGA2: Non-specific early-onset epileptic encephalopathy (ORPHA:442835, frequent)
- MDH1: developmental and epileptic encephalopathy, 88 (OMIM:618959)
- MDH2: developmental and epileptic encephalopathy, 51 (OMIM:617339, 3/3)
- MECP2 (methyl-CpG binding protein 2): Rett syndrome (ORPHA:778, very frequent); X-linked intellectual disability-psychosis-macroorchidism syndrome (OMIM:300055, 3/3); Proximal Xq28 duplication syndrome (ORPHA:1762, very frequent); 2 more
- MED11: neurodegeneration with developmental delay, early respiratory failure, myoclonic seizures, and brain abnormalities (OMIM:620327, 3/3)
- MED12: blepharophimosis - intellectual disability syndrome, MKB type (OMIM:300895); FG syndrome type 1 (ORPHA:93932, frequent); FG syndrome 1 (OMIM:305450)
- MED13: intellectual developmental disorder 61 (OMIM:618009, 13/13)
- MED13L: cardiac anomalies - developmental delay - facial dysmorphism syndrome (OMIM:616789); Developmental delay-facial dysmorphism syndrome due to MED13L deficiency (ORPHA:369891, very frequent)
- MED16: Guillouet-Gordon syndrome (OMIM:621220, 4/4)
- MED17: infantile cerebral and cerebellar atrophy with postnatal progressive microcephaly (OMIM:613668, 5/5)
- MED23: intellectual developmental disorder, autosomal recessive 18, with or without epilepsy (OMIM:614249, 3/3)
- MED25: congenital cataract-microcephaly-nevus flammeus simplex-severe intellectual disability syndrome (OMIM:616449)
- MED27: neurodevelopmental disorder with spasticity, cataracts, and cerebellar hypoplasia (OMIM:619286, 14/14)
- MEG3: Kagami-Ogata syndrome due to paternal uniparental disomy of chromosome 14 (ORPHA:96334, very frequent); Kagami-Ogata syndrome due to maternal 14q32.2 hypermethylation (ORPHA:254534, very frequent); Kagami-Ogata syndrome due to maternal 14q32.2 microdeletion (ORPHA:254528, very frequent)
- MEGF8: MEGF8-related Carpenter syndrome (OMIM:614976, 1/5)
- MEIS2: cardiac malformation, cleft lip/palate, microcephaly, and digital anomalies (OMIM:600987); Cleft palate-congenital heart defect-intellectual disability syndrome due to 15q14 microdeletion (ORPHA:261190, very frequent)
- MESD: osteogenesis imperfecta, type 20 (OMIM:618644, 1/5)
- METTL23: intellectual developmental disorder, autosomal recessive 44 (OMIM:615942)
- METTL5: Autosomal recessive primary microcephaly (ORPHA:2512, very frequent)
- MFF: encephalopathy due to defective mitochondrial and peroxisomal fission 2 (OMIM:617086)
- MFSD2A: microcephaly 15, primary, autosomal recessive (OMIM:616486); Autosomal recessive primary microcephaly (ORPHA:2512, very frequent)
- MFSD8: neuronal ceroid lipofuscinosis 7 (OMIM:610951)
- MGAT2: MGAT2-CDG (ORPHA:79329, very frequent)
- MGP: Keutel syndrome (ORPHA:85202, frequent); Keutel syndrome (OMIM:245150, 10/17)
- MICOS13: combined oxidative phosphorylation deficiency 37 (OMIM:618329, 3/3)
- MICU1: Proximal myopathy with extrapyramidal signs (ORPHA:401768, frequent); proximal myopathy with extrapyramidal signs (OMIM:615673, 14/14)
- MID1: X-linked Opitz G/BBB syndrome (OMIM:300000, 19/37)
- MID2: intellectual developmental disorder, X-linked 101 (OMIM:300928, 6/6)
- MIPEP: lethal left ventricular non-compaction-seizures-hypotonia-cataract-developmental delay syndrome (OMIM:617228, 4/4)
- MKKS: McKusick-Kaufman syndrome (ORPHA:2473, occasional)
- MKRN3: Prader-Willi syndrome (OMIM:176270, very frequent)
- MKRN3-AS1: Prader-Willi syndrome (OMIM:176270, very frequent)
- MKS1: Joubert syndrome with ocular anomaly (ORPHA:220493, very frequent); Bardet-Biedl syndrome 13 (OMIM:615990, 5/7); Isolated Joubert syndrome (ORPHA:475, very frequent); 2 more
- MLYCD: malonic aciduria (OMIM:248360); Malonic aciduria (ORPHA:943, frequent)
- MMAA: methylmalonic aciduria, cblA type (OMIM:251100)
- MMAB (metabolism of cobalamin associated B): methylmalonic aciduria, cblB type (OMIM:251110)
- MMACHC: methylmalonic aciduria and homocystinuria type cblC (OMIM:277400)
- MMADHC (metabolism of cobalamin associated D): Homocystinuria-megaloblastic anemia cblD type (OMIM:620952, 1/1); methylmalonic aciduria and homocystinuria type cblD (OMIM:277410, 1/1); Methylmalonic acidemia with homocystinuria, type cblD (ORPHA:79283, very frequent)
- MMP23B: 1p36 deletion syndrome (ORPHA:1606, very frequent)
- MMUT: Vitamin B12-unresponsive methylmalonic acidemia type mut0 (ORPHA:289916, frequent); methylmalonic aciduria due to methylmalonyl-CoA mutase deficiency (OMIM:251000); Vitamin B12-unresponsive methylmalonic acidemia type mut- (ORPHA:79312, frequent)
- MNX1: Currarino triad (OMIM:176450)
- MOCS2: sulfite oxidase deficiency due to molybdenum cofactor deficiency type B1 (OMIM:252160, 1/1)
- MOCS3: Molybdenum cofactor deficiency, type B2 (OMIM:621373, 1/1)
- MOGS: MOGS-congenital disorder of glycosylation (OMIM:606056)
- MORC2: Autosomal dominant Charcot-Marie-Tooth disease type 2Z (ORPHA:466768, occasional); Charcot-Marie-Tooth disease axonal type 2Z (OMIM:616688, occasional)
- MPC1: mitochondrial pyruvate carrier deficiency (OMIM:614741)
- MPLKIP: Trichothiodystrophy (ORPHA:33364, occasional); trichothiodystrophy 4, nonphotosensitive (OMIM:234050, 20/20)
- MPV17: mitochondrial DNA depletion syndrome 6 (hepatocerebral type) (OMIM:256810, 19/44)
- MRAS: Noonan syndrome 11 (OMIM:618499, 3/3)
- MRM2: mitochondrial DNA depletion syndrome 17 (OMIM:618567, 1/1)
- MRPL12: combined oxidative phosphorylation deficiency 45 (OMIM:618951, 1/1)
- MRPL3: combined oxidative phosphorylation defect type 9 (OMIM:614582, 1/1)
- MRPL39: combined oxidative phosphorylation deficiency 59 (OMIM:620646, 2/3)
- MRPS14: combined oxidative phosphorylation deficiency 38 (OMIM:618378, 1/1)
- MRPS2: combined oxidative phosphorylation deficiency 36 (OMIM:617950, 2/2)
- MRPS22: hypotonia with lactic acidemia and hyperammonemia (OMIM:611719)
- MRPS25: combined oxidative phosphorylation deficiency 50 (OMIM:619025, 1/1)
- MRPS34: combined oxidative phosphorylation deficiency 32 (OMIM:617664, 5/6)
- MSL2: Karayol-Borroto-Haghshenas neurodevelopmental syndrome (OMIM:620985, 13/14)
- MSL3: Basilicata-Akhtar syndrome (OMIM:301032, 16/16)
- MSMO1: microcephaly-congenital cataract-psoriasiform dermatitis syndrome (OMIM:616834, 1/1)
- MT-ATP6: NARP syndrome (OMIM:551500); NARP syndrome (ORPHA:644, frequent)
- MT-CO1: MELAS (ORPHA:550, occasional)
- MT-CO2: MELAS (ORPHA:550, occasional)
- MT-CO3 (mitochondrially encoded cytochrome c oxidase III): MELAS (ORPHA:550, occasional)
- MT-ND1: MELAS (ORPHA:550, occasional); Isolated complex I deficiency (ORPHA:2609, very frequent)
- MT-ND2: Isolated complex I deficiency (ORPHA:2609, very frequent)
- MT-ND3: Isolated complex I deficiency (ORPHA:2609, very frequent)
- MT-ND4: MELAS (ORPHA:550, occasional)
- MT-ND5 (mitochondrially encoded NADH dehydrogenase 5): MELAS (ORPHA:550, occasional)
- MT-ND6: MELAS (ORPHA:550, occasional)
- MT-TF: MELAS (ORPHA:550, occasional)
- MT-TH (mitochondrially encoded tRNA histidine): MELAS (ORPHA:550, occasional)
- MT-TL1: MELAS (ORPHA:550, occasional); Hypertrophic cardiomyopathy with kidney anomalies due to mitochondrial DNA mutation (ORPHA:324525, frequent)
- MT-TN: mitochondrial complex IV deficiency, nuclear type 1 (OMIM:220110)
- MT-TQ: MELAS (ORPHA:550, occasional)
- MT-TS1: MELAS (ORPHA:550, occasional); mitochondrial complex IV deficiency, nuclear type 1 (OMIM:220110)
- MT-TS2: MELAS (ORPHA:550, occasional)
- MT-TW: MELAS (ORPHA:550, occasional)
- MTFMT (mitochondrial methionyl-tRNA formyltransferase): nuclear type mitochondrial complex I deficiency 27 (OMIM:618248, 2/2); combined oxidative phosphorylation defect type 15 (OMIM:614947, 3/3)
- MTHFR: Homocystinuria due to methylene tetrahydrofolate reductase deficiency (ORPHA:395, occasional); homocystinuria due to methylene tetrahydrofolate reductase deficiency (OMIM:236250)
- MTHFS: neurodevelopmental disorder with microcephaly, epilepsy, and hypomyelination (OMIM:618367, 2/2)
- MTO1: mitochondrial hypertrophic cardiomyopathy with lactic acidosis due to MTO1 deficiency (OMIM:614702); Mitochondrial hypertrophic cardiomyopathy with lactic acidosis due to MTO1 deficiency (ORPHA:314637, frequent)
- MTOR: Hemimegalencephaly (ORPHA:99802, frequent); Macrocephaly-intellectual disability-neurodevelopmental disorder-small thorax syndrome (ORPHA:457485, frequent)
- MTR: methylcobalamin deficiency type cblG (OMIM:250940, 1/1)
- MTRFR: Combined oxidative phosphorylation defect type 7 (ORPHA:254930, frequent); hereditary spastic paraplegia 55 (OMIM:615035, occasional); combined oxidative phosphorylation defect type 7 (OMIM:613559, 3/3)
- MTRR: methylcobalamin deficiency type cblE (OMIM:236270, 2/2); Methylcobalamin deficiency type cblE (ORPHA:2169, very frequent)
- MTSS2: intellectual developmental disorder with ocular anomalies and distinctive facial features (OMIM:620086, 5/5)
- MVK: Hyperimmunoglobulinemia D with periodic fever (ORPHA:343, occasional); Mevalonic aciduria (ORPHA:29, very frequent); mevalonic aciduria (OMIM:610377, 16/16)
- MYCN: Megalencephaly-Polydactyly Syndrome (OMIM:620748, 1/1)
- MYMK: Carey-Fineman-Ziter syndrome 1 (OMIM:254940, occasional)
- MYO1H: central hypoventilation syndrome, congenital, 2, and autonomic dysfunction (OMIM:619482, 2/2)
- MYO5A: Griscelli syndrome type 1 (ORPHA:79476, frequent); Neuroectodermal melanolysosomal disease (ORPHA:33445, very frequent); Griscelli syndrome type 1 (OMIM:214450, 3/5)
- MYO5B: Microvillus inclusion disease (ORPHA:2290, frequent)
- MYORG: basal ganglia calcification, idiopathic, 1 (OMIM:213600, 2/8)
- MYSM1 (Myb like, SWIRM and MPN domains 1): bone marrow failure syndrome 4 (OMIM:618116, very rare)
- MYT1L: intellectual developmental disorder, autosomal dominant 39 (OMIM:616521, 11/11); MYT1L-related developmental delay-intellectual disability-obesity syndrome (ORPHA:647799, very frequent)
- NAA10: Ogden syndrome (OMIM:300855, 1/1); Ogden syndrome (ORPHA:276432, frequent)
- NAA15: intellectual developmental disorder, autosomal dominant 50, with behavioral abnormalities (OMIM:617787)
- NAA20: intellectual developmental disorder, autosomal recessive 73 (OMIM:619717, 5/5)
- NAA60 (N-alpha-acetyltransferase 60, NatF catalytic subunit): basal ganglia calcification, idiopathic, 1 (OMIM:213600, 2/8)
- NAA80: auroneurodental syndrome (OMIM:620830, 1/2)
- NACC1: neurodevelopmental disorder with epilepsy, cataracts, feeding difficulties, and delayed brain myelination (OMIM:617393, 7/7); Severe neurodevelopmental disorder with feeding difficulties-stereotypic hand movement-bilateral cataract (ORPHA:500545, very frequent)
- NADK2: progressive encephalopathy with leukodystrophy due to DECR deficiency (OMIM:616034, 1/1); Progressive encephalopathy with leukodystrophy due to DECR deficiency (ORPHA:431361, frequent)
- NAE1: neurodevelopmental disorder with dysmorphic facies and ischiopubic hypoplasia (OMIM:620210, 4/4)
- NAGA: alpha-N-acetylgalactosaminidase deficiency type 1 (OMIM:609241); Alpha-N-acetylgalactosaminidase deficiency type 3 (ORPHA:79281, very frequent); Alpha-N-acetylgalactosaminidase deficiency type 1 (ORPHA:79279, very frequent)
- NAGS: Hyperammonemia due to N-acetylglutamate synthase deficiency (ORPHA:927, occasional)
- NALCN: Congenital limbs-face contractures-hypotonia-developmental delay syndrome (ORPHA:562528, frequent); hypotonia, infantile, with psychomotor retardation and characteristic facies 1 (OMIM:615419, 12/12); congenital contractures of the limbs and face, hypotonia, and developmental delay (OMIM:616266, 11/13)
- NAPB (NSF attachment protein beta): developmental and epileptic encephalopathy 107 (OMIM:620033, 1/1)
- NARS1: neurodevelopmental disorder with microcephaly, impaired language, and gait abnormalities (OMIM:619091, 24/24); neurodevelopmental disorder with microcephaly, impaired language, epilepsy, and gait abnormalities (OMIM:619092, 8/8)
- NARS2: combined oxidative phosphorylation defect type 24 (OMIM:616239)
- NAV3: neurodevelopmental disorder with poor or absent speech, dysmorphic facies, and behavioral abnormalities (OMIM:621182, 14/14)
- NAXD: NAD(P)HX dehydratase deficiency (OMIM:618321, 2/6)
- NAXE: encephalopathy, progressive, early-onset, with brain edema and/or leukoencephalopathy, 1 (OMIM:617186)
- NBEA: neurodevelopmental disorder with or without early-onset generalized epilepsy (OMIM:619157, 24/24)
- NCAPD3: Autosomal recessive primary microcephaly (ORPHA:2512, very frequent)
- NCAPG2: Khan-Khan-Katsanis syndrome (OMIM:618460, 1/2)
- NDC1: neurodevelopmental disorder with achalasia, polyneuropathy, and alacrima (OMIM:621328, 3/3)
- NDE1: NDE1-related microhydranencephaly (OMIM:605013); Hydranencephaly (ORPHA:2177, very frequent); lissencephaly 4 (OMIM:614019, 9/9)
- NDN: Prader-Willi syndrome due to paternal deletion of 15q11q13 type 2 (ORPHA:177904, occasional); Prader-Willi syndrome due to paternal deletion of 15q11q13 type 1 (ORPHA:177901, frequent); Prader-Willi syndrome due to imprinting mutation (ORPHA:177910, frequent); 1 more
- NDST1: intellectual developmental disorder, autosomal recessive 46 (OMIM:616116, 8/8)
- NDUFA1: mitochondrial complex I deficiency, nuclear type 12 (OMIM:301020, 2/2); Isolated complex I deficiency (ORPHA:2609, very frequent)
- NDUFA10: mitochondrial complex I deficiency, nuclear type 22 (OMIM:618243, 1/1)
- NDUFA11: mitochondrial complex I deficiency, nuclear type 14 (OMIM:618236, 4/4); Isolated complex I deficiency (ORPHA:2609, very frequent)
- NDUFA13: mitochondrial complex I deficiency, nuclear type 28 (OMIM:618249, 2/2)
- NDUFA2: mitochondrial complex I deficiency, nuclear type 13 (OMIM:618235, 3/3)
- NDUFA6: mitochondrial complex I deficiency, nuclear type 33 (OMIM:618253); Isolated complex I deficiency (ORPHA:2609, very frequent)
- NDUFA9: Isolated complex I deficiency (ORPHA:2609, very frequent)
- NDUFAF1 (NADH:ubiquinone oxidoreductase complex assembly factor 1): mitochondrial complex I deficiency, nuclear type 11 (OMIM:618234, 1/1); Isolated complex I deficiency (ORPHA:2609, very frequent)
- NDUFAF2: mitochondrial complex I deficiency, nuclear type 10 (OMIM:618233, 1/1); Isolated complex I deficiency (ORPHA:2609, very frequent)
- NDUFAF3: mitochondrial complex I deficiency, nuclear type 18 (OMIM:618240); Isolated complex I deficiency (ORPHA:2609, very frequent)
- NDUFAF4: Isolated complex I deficiency (ORPHA:2609, very frequent)
- NDUFAF5: mitochondrial complex I deficiency, nuclear type 16 (OMIM:618238, 2/2); Isolated complex I deficiency (ORPHA:2609, very frequent)
- NDUFAF6: mitochondrial complex I deficiency, nuclear type 17 (OMIM:618239)
- NDUFAF8: Isolated complex I deficiency (ORPHA:2609, very frequent)
- NDUFB10: Isolated complex I deficiency (ORPHA:2609, very frequent)
- NDUFB11: linear skin defects with multiple congenital anomalies 3 (OMIM:300952, 1/2); Microphthalmia with linear skin defects syndrome (ORPHA:2556, occasional); Isolated complex I deficiency (ORPHA:2609, very frequent); 1 more
- NDUFB3 (NADH:ubiquinone oxidoreductase subunit B3): mitochondrial complex I deficiency, nuclear type 25 (OMIM:618246, 1/1); Isolated complex I deficiency (ORPHA:2609, very frequent)
- NDUFB8: mitochondrial complex I deficiency, nuclear type 32 (OMIM:618252, 2/2)
- NDUFB9: Isolated complex I deficiency (ORPHA:2609, very frequent)
- NDUFC2: mitochondrial complex I deficiency, nuclear type 36 (OMIM:619170, 3/3)
- NDUFS1: mitochondrial complex I deficiency, nuclear type 5 (OMIM:618226, 1/3); Isolated complex I deficiency (ORPHA:2609, very frequent)
- NDUFS2: mitochondrial complex I deficiency, nuclear type 6 (OMIM:618228, 1/6); Isolated complex I deficiency (ORPHA:2609, very frequent)
- NDUFS3: Isolated complex I deficiency (ORPHA:2609, very frequent)
- NDUFS4: mitochondrial complex I deficiency, nuclear type 1 (OMIM:252010, 1/1); Isolated complex I deficiency (ORPHA:2609, very frequent)
- NDUFS6: Isolated complex I deficiency (ORPHA:2609, very frequent)
- NDUFS7: Isolated complex I deficiency (ORPHA:2609, very frequent)
- NDUFS8: mitochondrial complex I deficiency, nuclear type 2 (OMIM:618222, very rare); Isolated complex I deficiency (ORPHA:2609, very frequent)
- NDUFV1: mitochondrial complex I deficiency, nuclear type 4 (OMIM:618225); Isolated complex I deficiency (ORPHA:2609, very frequent)
- NDUFV2: Isolated complex I deficiency (ORPHA:2609, very frequent)
- NECAP1: Non-specific early-onset epileptic encephalopathy (ORPHA:442835, frequent)
- NEDD4L: periventricular nodular heterotopia 7 (OMIM:617201, 7/7)
- NEFL: Charcot-Marie-Tooth disease type 1F (OMIM:607734, 1/9)
- NEK1: Orofaciodigital syndrome type 2 (ORPHA:2751, occasional)
- NELFA: Wolf-Hirschhorn syndrome (ORPHA:280, very frequent)
- NEMF: intellectual developmental disorder with speech delay and axonal peripheral neuropathy (OMIM:619099, 7/9)
- NEU1: Juvenile sialidosis type 2 (ORPHA:93399, very frequent); Congenital sialidosis type 2 (ORPHA:93400, frequent)
- NEUROD2 (neuronal differentiation 2): developmental and epileptic encephalopathy, 72 (OMIM:618374, 2/2); Early infantile developmental and epileptic encephalopathy (ORPHA:1934, very frequent)
- NEUROG1: cranial dysinnervation disorder, congenital, with absent corneal reflex and developmental delay (OMIM:620469, 1/1)
- NEXMIF: Epilepsy with myoclonic-atonic seizures (ORPHA:1942, very rare); X-linked intellectual disability, Cantagrel type (OMIM:300912, 9/9)
- NEXN: autosomal recessive dilated cardiomyopathy 2M (OMIM:621261, 1/2)
- NF1: 17q11 microdeletion syndrome (ORPHA:97685, occasional); neurofibromatosis-Noonan syndrome (OMIM:601321); 17q11.2 microduplication syndrome (ORPHA:139474, frequent); 1 more
- NFASC: neurodevelopmental disorder with central and peripheral motor dysfunction (OMIM:618356, 1/1)
- NFIA: brain malformations with or without urinary tract defects (OMIM:613735, 1/1); 1p31p32 microdeletion syndrome (ORPHA:401986, very frequent)
- NFIX: 19p13.3 microduplication syndrome (ORPHA:447980, very frequent); Marshall-Smith syndrome (OMIM:602535, 29/29)
- NFKB2: Deficiency in anterior pituitary function-variable immunodeficiency syndrome (ORPHA:293978, occasional); immunodeficiency, common variable, 10 (OMIM:615577, 1/4)
- NFU1: hereditary spastic paraplegia 93 (OMIM:620938, 7/11); multiple mitochondrial dysfunctions syndrome 1 (OMIM:605711, 4/11); Multiple mitochondrial dysfunctions syndrome type 1 (ORPHA:401869, frequent)
- NGLY1 (N-glycanase 1): Alacrimia-choreoathetosis-liver dysfunction syndrome (ORPHA:404454, frequent); congenital disorder of deglycosylation 1 (OMIM:615273, 21/21)
- NHEJ1: Microphthalmia/Coloboma 13 (OMIM:620968, 1/1)
- NHP2: Dyskeratosis congenita (ORPHA:1775, frequent)
- NIN: Microcephalic primordial dwarfism, Dauber type (ORPHA:319675, frequent)
- NIPA1: 15q11.2 microdeletion syndrome (ORPHA:261183, frequent)
- NIPA2: 15q11.2 microdeletion syndrome (ORPHA:261183, frequent)
- NIPBL: Cornelia de Lange syndrome 1 (OMIM:122470, 42/46)
- NKAP: intellectual developmental disorder, X-linked, syndromic, Hackmann-Di Donato type (OMIM:301039, 10/10)
- NKX2-1: Brain-lung-thyroid syndrome (ORPHA:209905, occasional); brain-lung-thyroid syndrome (OMIM:610978, 3/3); Athyreosis (ORPHA:95713, frequent)
- NKX2-5: Athyreosis (ORPHA:95713, frequent); Thyroid ectopia (ORPHA:95712, frequent)
- NKX6-2 (NK6 homeobox 2): spastic ataxia 8, autosomal recessive, with hypomyelinating leukodystrophy (OMIM:617560, 11/16); NKX6-2-related autosomal recessive hypomyelinating leukodystrophy (ORPHA:527497, frequent)
- NLGN1 (neuroligin 1): autism, susceptibility to, 20 (OMIM:618830)
- NLRP3 (NLR family pyrin domain containing 3): CINCA syndrome (ORPHA:1451, occasional)
- NMNAT1: spondyloepiphyseal dysplasia, sensorineural hearing loss, impaired intellectual development, and leber congenital amaurosis (OMIM:619260, 4/4); Leber congenital amaurosis (ORPHA:65, occasional)
- NONO (non-POU domain containing octamer binding): intellectual developmental disorder, X-linked, syndromic 34 (OMIM:300967, 11/11)
- NOP10: Dyskeratosis congenita (ORPHA:1775, frequent)
- NOS3: Moyamoya Disease 8 (OMIM:621469, 1/1)
- NOTCH3: Lateral meningocele syndrome (ORPHA:2789, occasional); autosomal recessive cerebral arteriopathy with subcortical infarcts and leukoencephalopathy 1 (OMIM:621295, 15/17); lateral meningocele syndrome (OMIM:130720, 6/6)
- NPAP1: Prader-Willi syndrome (OMIM:176270, very frequent)
- NPC1: Niemann-Pick disease, type C1 (OMIM:257220)
- NPC2: Niemann-Pick disease, type C2 (OMIM:607625)
- NPHP1: Joubert syndrome with renal defect (ORPHA:220497, very frequent); Senior-Loken syndrome (ORPHA:3156, very frequent); Joubert syndrome with renal defect (OMIM:609583, 1/2)
- NPHP3: Senior-Loken syndrome (ORPHA:3156, very frequent)
- NPHP4: Senior-Loken syndrome (ORPHA:3156, very frequent)
- NPM1: Dyskeratosis congenita (ORPHA:1775, frequent)
- NR2F1: Optic atrophy-intellectual disability syndrome (ORPHA:401777, frequent); Bosch-Boonstra-Schaaf optic atrophy syndrome (OMIM:615722, 19/20)
- NR4A2: intellectual developmental disorder with language impairment and early-onset DOPA-responsive dystonia-parkinsonism (OMIM:619911, 1/2); Developmental delay-language impairment-dopa responsive dystonia-parkinsonism syndrome due to 2q24 microdeletion (ORPHA:1617, very frequent)
- NRAS: Neurocutaneous Melanosis (OMIM:249400, occasional)
- NRCAM: neurodevelopmental disorder with neuromuscular and skeletal abnormalities (OMIM:619833, 4/10)
- NRROS: seizures, early-onset, with neurodegeneration and brain calcifications (OMIM:618875, 6/6)
- NSD1: Sotos syndrome (ORPHA:821, frequent); Sotos syndrome (OMIM:117550, 5/6); Weaver syndrome (ORPHA:3447, very frequent)
- NSD2: Rauch-Steindl syndrome (OMIM:619695, 5/5); Wolf-Hirschhorn syndrome (OMIM:194190, very frequent); Wolf-Hirschhorn syndrome (ORPHA:280, very frequent)
- NSDHL: CK syndrome (OMIM:300831); CK syndrome (ORPHA:251383, very frequent)
- NSRP1: neurodevelopmental disorder with spasticity, seizures, and brain abnormalities (OMIM:620001, 6/6)
